Organism: Homo sapiens
Source: DSigDB
Evidence: text mining of abstracts

Genes named with it (9):
- ALB (albumin): PMID 20602152, 19916802, 21394930, 22356721, 21396193
- HAO1 (hydroxyacid oxidase 1): PMID 20652236, 24102419, 22639647, 21163840, 21828292, 24996905
- CFB (complement factor B): PMID 23825991, 20862781, 24605946, 23916564, 23494786
- CEACAM1 (CEA cell adhesion molecule 1): PMID 20394983, 22976730, 20070186, 23125060, 23221992
- FGF13 (fibroblast growth factor 13): PMID 23446582, 19914025, 19944458, 22965969, 21820772, 21214312
- IGFBP1 (insulin like growth factor binding protein 1): PMID 23588785, 23588785, 23672482, 23672482, 22608213
- EMCN (endomucin): PMID 21127490, 22692205, 22692205, 23848303, 23848303, 23848303
- CSPG4 (chondroitin sulfate proteoglycan 4): PMID 21858004, 22669584, 20506225, 21774350, 23137017, 21214312
- AGT (angiotensinogen): PMID 21163840, 21558762, 22189945, 22189945, 22446032

Compound: glycolic acid
